ZNF529 (zinc finger protein 529)
Homo sapiens, TransmiR v3, ChIP-seq

Level 1: binding at a predicted promoter (2):
hsa-mir-12136, hsa-mir-558
